Organism: Homo sapiens
Source: Enrichr library ENCODE and ChEA Consensus TFs from ChIP-X (part 1 of 2)
Set type: target genes near binding peaks of a transcription factor in ChIP experiments

Genes (3715):
AAMDC, AAMP, AARS1, AASDH, AASDHPPT, ABCA11P, ABCA15P, ABCA7, ABCB6, ABCB8, ABCF2, ABHD17B, ABHD18, ABHD2, ABHD8, ABL1, ABTB2, ACAA1, ACAD10, ACAP2, ACAT1, ACAT2, ACBD7, ACD, ACIN1,
ACLY, ACO2, ACOT13, ACOT2, ACOT4, ACOT7, ACOT8, ACOT9, ACSL3, ACSM3, ACSS2, ACTB, ACTL6A, ACTMAP, ACTN1, ACTN3, ACTR1A, ACTR1B, ACTR2, ACTR3B, ACVR1, ACYP1, ACYP2, ADAD2, ADAM10,
ADAM9, ADARB2-AS1, ADAT2, ADD1, ADGRF3, ADIPOR1, ADIPOR2, ADISSP, ADK, ADNP2, ADRB2, ADRM1, AEN, AFG2B, AFMID, AGAP3, AGBL5, AGFG2, AGPAT1, AGPAT5, AGPS, AHCTF1, AHNAK2, AHSA1, AIDA,
AIFM1, AIMP2, AIP, AIRIM, AK2, AKAP11, AKAP13, AKAP8, AKAP8L, AKR1B1, AKT1S1, AKTIP, ALDH16A1, ALDH1B1, ALDH2, ALDH4A1, ALDH6A1, ALG11, ALG12, ALG3, ALKBH3, ALKBH5, ALKBH6, ALKBH7, ALYREF,
AMD1, AMER1, AMIGO3, AMN1, ANAPC11, ANAPC15, ANAPC5, ANGPTL5, ANKHD1, ANKHD1-EIF4EBP3, ANKMY2, ANKRD11, ANKRD12, ANKRD16, ANKRD27, ANKRD28, ANKRD30BL, ANKRD34A, ANKRD37, ANKRD39, ANKRD49, ANKRD54, ANKRD9, ANKS3, ANKZF1,
ANO10, ANP32A, ANP32E, ANXA1, ANXA6, AP1AR, AP1S2, AP2A1, AP3D1, AP3M1, AP3M2, AP4B1, AP4M1, AP5Z1, APAF1, APBB3, APEH, APEX1, APEX2, APH1A, APOBEC3B, APOC1, APOC1P1, APOLD1, APOM,
APPL1, APRT, APTX, AQP3, ARAF, ARF3, ARF4, ARFGAP2, ARG2, ARHGAP18, ARHGAP19, ARHGAP19-SLIT1, ARHGAP21, ARHGAP26, ARHGAP33, ARHGAP5, ARHGAP5-AS1, ARHGDIG, ARID3B, ARID4A, ARID4B, ARID5A, ARL13B, ARL15, ARL16,
ARL2, ARL2-SNX15, ARL2BP, ARL3, ARL4A, ARL4D, ARL5C, ARL6IP1, ARL6IP6, ARMC1, ARMC9, ARMH1, ARNT, ARRB2, ARRDC3, ARVCF, ASB16-AS1, ASB7, ASF1A, ASF1B, ASH2L, ASL, ASNS, ASPH, ASPM,
ATAD2, ATAD3A, ATAD3B, ATF2, ATF4, ATF6B, ATF7, ATF7IP, ATG2A, ATG4A, ATG4B, ATG9A, ATL2, ATM, ATOSB, ATP10D, ATP1B1, ATP1B3, ATP2A1, ATP2A2, ATP5F1B, ATP5F1E, ATP5IF1, ATP5MC1, ATP5MK,
ATP5PB, ATP5PD, ATP6AP1, ATP6AP2, ATP6V0A2, ATP6V1E1, ATP7B, ATPAF2, ATRIP, ATRX, ATXN2L, ATXN3, AURKA, AURKB, AVL9, AVPI1, AZIN1, B2M, B3GALT6, B9D1, B9D2, BABAM1, BACC1, BAD, BAG4,
BAHD1, BAIAP2, BAK1, BAMBI, BAX, BAZ1A, BAZ1B, BBIP1, BBS10, BBS12, BBS7, BBX, BCAS3, BCAT2, BCKDHA, BCKDHB, BCL10, BCL2L1, BCL2L11, BCL7A, BCL7B, BCLAF1, BDP1, BEST1, BET1,
BFAR, BICD2, BICRA, BIVM, BLM, BLOC1S3, BLOC1S6, BLTP2, BLZF1, BMAL1, BMF, BMP6, BMP8A, BMP8B, BNIP2, BNIP3L, BORA, BORCS6, BORCS8, BORCS8-MEF2B, BPGM, BRAP, BRCA1, BRD7, BRD8,
BRF1, BRF2, BRIP1, BRK1, BRMS1, BRMS1L, BROX, BRPF3, BRSK2, BRWD1, BRWD3, BSDC1, BSG, BST2, BTD, BTG1, BTN2A1, BTN2A2, BTN2A3P, BTN3A1, BTN3A2, BUB1, BUB3, BUD23, BZW2,
C11orf24, C11ORF48, C11orf65, C12orf57, C12orf60, C12orf76, C14orf119, C16orf95, C19orf44, C19orf73, C1GALT1, C1GALT1C1, C1orf174, C1orf185, C1QTNF6, C21orf58, C22orf39, C2CD2L, C2orf42, C2orf69, C2orf76, C4orf33, C4orf46, C5orf22, C5orf34,
C9orf163, C9orf78, C9orf85, CA5BP1, CAB39L, CABIN1, CABLES2, CACNA1G, CACTIN, CADM2, CALM2, CALM3, CALR, CALR3, CALU, CAMKK1, CAMTA1, CAND1, CANX, CAPN10, CAPSL, CARNMT1, CASP2, CASP8AP2, CASTOR1,
CAT, CATSPER2P1, CATSPERE, CATSPERG, CAVIN1, CBLB, CBR1, CBX1, CBX4, CBX5, CBX8, CC2D1B, CCAR1, CCDC102A, CCDC12, CCDC134, CCDC137, CCDC14, CCDC146, CCDC148, CCDC157, CCDC159, CCDC167, CCDC18, CCDC186,
CCDC191, CCDC25, CCDC28A, CCDC32, CCDC50, CCDC51, CCDC61, CCDC66, CCDC71L, CCDC85C, CCDC88A, CCNA2, CCNB1, CCNB1IP1, CCNB2, CCND1, CCND3, CCNE2, CCNF, CCNG1, CCNG2, CCNH, CCNJ, CCNK, CCNL2,
CCNT1, CCNYL1, CCP110, CCT2, CCT3, CCT6A, CCT6A2P, CCT6B, CCT7, CD320, CD46, CD74, CD82, CDC14A, CDC14B, CDC20, CDC20B, CDC23, CDC25A, CDC25B, CDC25C, CDC45, CDC50A, CDC6, CDC7,
CDCA2, CDCA3, CDCA4, CDCA8, CDH15, CDK1, CDK13, CDK16, CDK19, CDK2, CDK2AP2, CDK4, CDK5RAP2, CDK5RAP3, CDKL5, CDKN1B, CDKN1C, CDKN2C, CDKN2D, CDKN3, CDNF, CDR2, CDR2L, CDS2, CDV3,
CEBPG, CELA2A, CELF6, CELSR3, CEMP1, CENPA, CENPC, CENPE, CENPF, CENPI, CENPK, CENPL, CENPM, CENPN, CENPQ, CENPU, CEP126, CEP131, CEP152, CEP164, CEP192, CEP20, CEP295, CEP350, CEP41,
CEP44, CEP55, CEP57, CEP68, CEP70, CEP85, CEP89, CEP95, CEP97, CETN2, CETN3, CETN4P, CFAP119, CFAP126, CFAP141, CFAP184, CFAP20, CFAP36, CFAP410, CFAP43, CFL1, CGB2, CGRRF1, CHAC1, CHAC2,
CHAF1A, CHCHD2, CHCHD3, CHCHD6, CHCHD7, CHD2, CHD6, CHD8, CHEK2, CHKA, CHLSN, CHMP4A, CHP1, CHPF, CHSY1, CHTF18, CIC, CIRBP, CIRBP-AS1, CISD2, CISH, CIT, CITED4, CKAP2, CKAP2L,
CKAP5, CKB, CKS1B, CKS2, CLASP2, CLCC1, CLCN3, CLCN6, CLDN12, CLDN23, CLDND2, CLEC16A, CLOCK, CLP1, CLPTM1, CLSPN, CLTA, CLUHP3, CMC2, CMIP, CNBP, CNDP2, CNEP1R1, CNIH4, CNN2,
CNNM2, CNNM3, CNOT1, CNOT3, CNOT6, CNPY2, CNPY3, CNST, CNTD1, CNTROB, COA3, COA4, COA7, COG2, COG8, COL1A1, COPB2, COPE, COPG2, COPS3, COPS4, COPS7A, COPZ1, COQ10A, COQ10B,
COQ6, COQ7, COQ8A, COQ8B, CORO1C, CORO7, CORO7-PAM16, COTL1, COX14, COX6A1, COX6B1, COX8A, CPD, CPS1, CPT1A, CPTP, CRAT, CREB3, CREB3L2, CREB3L3, CREB3L4, CREBRF, CREG1, CRELD1, CRELD2,
CREM, CRIPT, CRISPLD2, CRKL, CRNDE, CROT, CRY1, CRY2, CRYZL1, CS, CSE1L, CSKMT, CSNK1G1, CSNK1G3, CSTF1, CSTF3, CTDP1, CTDSP2, CTDSPL, CTDSPL2, CTF1, CTH, CTNNBIP1, CTNNBL1, CTNND1,
CTNS, CTPS1, CTR9, CTSC, CTSL, CTTNBP2NL, CUL3, CUL7, CUTA, CWC15, CWF19L1, CXorf65, CYB561A3, CYB5B, CYB5R5, CYBRD1, CYCS, CYLD, CYP2R1, CYP2U1, CYP39A1, CYP4F12, CYP51A1, CYSRT1, CYSTM1,
CYTH2, DAAM1, DACT3, DAD1, DAG1, DALRD3, DANCR, DAPK3, DARS2, DAZAP2, DBI, DBP, DBT, DCAF1, DCAF11, DCAF13, DCAF15, DCAF17, DCAF4, DCAF6, DCAF7, DCAKD, DCBLD2, DCK, DCLRE1B,
DCLRE1C, DCP2, DCTN2, DCTN3, DCTN4, DCTPP1, DCUN1D4, DCXR, DDA1, DDIAS, DDIT3, DDIT4, DDOST, DDX10, DDX11, DDX12P, DDX23, DDX24, DDX39A, DDX41, DDX49, DDX5, DDX50, DDX54, DDX56,
DDX59, DDX6, DEK, DELE1, DENND2C, DENND4A, DEPDC1, DEPDC1B, DEPDC4, DEPDC7, DEPTOR, DERL1, DERL2, DERL3, DESI1, DEXI, DFFA, DGCR2, DGCR8, DGUOK, DHCR24, DHCR7, DHODH, DHPS, DHRS7B,
DHTKD1, DHX15, DHX29, DHX34, DHX38, DHX57, DHX8, DIABLO, DIAPH3, DICER1, DICER1-AS1, DIDO1, DIP2A, DIS3, DKC1, DLD, DLEU2, DLG1, DLG2, DLGAP5, DLX1, DLX2, DLX4, DMAC2, DMAC2L,
DMWD, DMXL1, DNAAF10, DNAAF3, DNAAF4-CCPG1, DNAAF6, DNAAF8, DNAI4, DNAJB1, DNAJB11, DNAJB5, DNAJB9, DNAJC1, DNAJC12, DNAJC14, DNAJC19, DNAJC27, DNAJC27-AS1, DNAJC3, DNAJC30, DNAJC4, DNAL4, DNM1L, DNM2, DOCK4,
DOCK9, DOHH, DOLPP1, DORIP1, DPCD, DPEP2, DPF1, DPF3, DPH2, DPH3, DPP3, DPP9, DPY19L3, DRAM1, DRC10, DRC12, DRC3, DRC9, DROSHA, DSE, DSTN, DTL, DTYMK, DUS3L, DUSP10,
DUSP19, DUSP23, DUSP7, DUSP8, DXO, DYNLRB1, DYNLRB2, DYRK1A, DYRK1B, DZANK1, E2F1, E2F3, E2F7, E2F8, EAF2, EARS2, EBAG9, EBP, EBPL, ECE1, ECE2, ECSIT, EDEM1, EDEM3, EDF1,
EEA1, EEF1E1, EEF1E1-BLOC1S5, EEF1G, EEF2K, EEFSEC, EEIG1, EEPD1, EFCAB11, EFCAB12, EFCAB13, EFCAB14, EFCAB6, EFNA4, EFNB1, EFNB2, EFR3B, EHD1, EHD4, EID1, EIF1, EIF1AX, EIF2AK3, EIF2B2, EIF2B5,
EIF3D, EIF3F, EIF3M, EIF4A1, EIF4E, EIF4EBP2, EIF4G2, EIF5, EIF5A2, EIF5B, EIPR1, ELAC2, ELAVL1, ELK1, ELL2, ELMO2, ELMOD2, ELMOD3, ELOC, ELOVL1, ELOVL5, ELP4, ELP6, EMBP1, EMC2,
EMC6, EMC7, EMC9, EMD, EML2, EMP3, EMSY, ENDOG, ENGASE, ENHO, ENKUR, ENO1, ENO1-AS1, ENOPH1, ENOX2, ENPP2, ENSA, ENTPD3-AS1, ENTPD7, EOLA2, EP300, EP400P1, EPAS1, EPB41, EPC2,
EPG5, EPHB3, EPM2AIP1, EPOP, ERAL1, ERAP1, ERBB2, ERCC1, ERCC2, ERCC6L, ERCC8, ERG28, ERGIC1, ERI3, ERICH1, ERMP1, ERP44, ERRFI1, ERV3-1, ERVK13-1, ESCO2, ESPL1, ESR2, ESS2, ESYT1,
ESYT2, ETAA1, ETF1, ETFA, ETFB, ETFDH, ETV4, ETV5, EVI5L, EXD1, EXOC1, EXOC4, EXOSC1, EXOSC2, EXOSC5, EXPH5, EXT1, EZH2, F11R, FA2H, FAABTP, FAAP100, FAAP24, FADS1, FAF1,
FAHD1, FAHD2A, FAM110A, FAM111A, FAM111B, FAM117B, FAM120A, FAM120AOS, FAM156A, FAM161A, FAM161B, FAM162A, FAM174C, FAM185A, FAM204A, FAM20B, FAM216A, FAM217B, FAM221B, FAM222A, FAM32A, FAM3C, FAM43A, FAM47E, FAM76A,
FAM76B, FANCA, FANCB, FANCC, FANCF, FANCG, FANCM, FAR1, FARP2, FASN, FASTKD3, FAT4, FBH1, FBXL17, FBXL2, FBXL20, FBXL5, FBXL6, FBXL8, FBXO11, FBXO16, FBXO24, FBXO25, FBXO34, FBXO45,
FBXO5, FBXO8, FCHO1, FDFT1, FDPS, FDXR, FEM1A, FER, FERRY3, FGD6, FGF22, FH, FHIP1B, FHIP2B, FHOD1, FIBCD1, FICD, FKBP14, FKBP15, FKBP2, FKBP3, FKBP4, FKBP8, FKBPL, FLACC1,
FLAD1, FLII, FLJ21408, FLJ30679, FLJ42351, FLVCR1, FLVCR1-DT, FLYWCH1, FLYWCH2, FMC1, FMNL3, FNBP4, FNIP1, FOSB, FOXC2, FOXK2, FOXN2, FOXO1, FOXO3, FOXRED1, FOXRED2, FPGS, FRG1, FRMD5, FRMD8,
FRYL, FSIP1, FTH1, FTL, FTSJ1, FUCA1, FUT2BP, FUT8, FXR2, FYN, FZD2, FZD4, FZD5, FZD8, G3BP1, G3BP2, G6PD, GADD45A, GADD45B, GALNT18, GALNT2, GALT, GAN, GANAB, GAPDH,
GART, GAS2L3, GAS5, GATA3, GATAD2A, GATAD2B, GATD3, GBA1, GBA1LP, GBF1, GCAT, GCDH, GCH1, GCHFR, GCSH, GDAP2, GDE1, GDI2, GEMIN8P4, GEN1, GET3, GET4, GFPT1, GFPT2, GGCT,
GGNBP2, GGPS1, GHITM, GID4, GID8, GINS1, GINS2, GINS4, GIPC1, GK, GLA, GLB1L2, GLCCI1, GLCE, GLDC, GLO1, GLRX5, GLS, GLS2, GLTP, GLUD1, GLUL, GLYR1, GM2A, GMDS,
GMEB1, GMNN, GMPPB, GNA11, GNA12, GNAI2, GNAZ, GNPDA2, GNS, GOLGA2, GOLGA5, GOLGB1, GOLIM4, GOLPH3L, GOLT1B, GOPC, GORAB, GOT1, GPALPP1, GPATCH2L, GPBP1L1, GPC1, GPC2, GPCPD1, GPD1L,
GPHN, GPN3, GPR108, GPR137, GPR137C, GPR153, GPR180, GPR3, GPSM2, GPT, GPX4, GRB7, GRHL1, GRK6, GRN, GRPEL1, GRPR, GRSF1, GSE1, GSK3B, GSTT1, GSTZ1, GTF2A1, GTF2B, GTF2E1,
GTF2I, GTF2IRD1, GTF2IRD2B, GTF3C1, GTF3C5, GTPBP1, GTPBP2, GTPBP4, GTSE1, GTSE1-DT, GUCA2A, GUCD1, GUK1, GUSBP2, GYS1, H1-2, H1-4, H1-5, H2AC11, H2AC12, H2AC13, H2AC14, H2AC15, H2AC16, H2AC17,
H2AC20, H2AC21, H2AC25, H2AC4, H2AC6, H2AC7, H2AC8, H2AX, H2AZ1, H2AZ2, H2BC10, H2BC11, H2BC12, H2BC13, H2BC14, H2BC15, H2BC17, H2BC21, H2BC26, H2BC3, H2BC4, H2BC5, H2BC7, H2BC8, H2BC9,
H3-3A, H3-3B, H3-4, H3C1, H3C10, H3C2, H3C3, H3C4, H3C7, H3C8, H3P6, H4C1, H4C3, H4C5, HABP4, HACL1, HACL2, HADH, HAGH, HAO2, HAPSTR1, HAT1, HAUS7, HBP1, HCG18,
HCG25, HCN3, HDAC1, HDAC11, HDAC4, HDAC6, HDAC7, HDGFL2, HDHD5-AS1, HDIP1, HDLBP, HELB, HELQ, HEMK1, HERC3, HERPUD1, HES1, HES6, HEXIM1, HEXIM2, HEY1, HEY2, HGS, HIBADH, HIF1A,
HIF3A, HIGD1A, HIGD2A, HINFP, HINT2, HIP1, HJURP, HK2, HLA-E, HLA-L, HLTF, HLX, HMBS, HMCN1, HMG20B, HMGB1, HMGB2, HMGB3, HMGCR, HMGCS1, HMGN1, HMGN2, HMGN3, HMMR, HMOX2,
HNRNPA0, HNRNPA1, HNRNPA1P10, HNRNPA3, HNRNPAB, HNRNPC, HNRNPDL, HNRNPF, HNRNPH2, HNRNPK, HNRNPLL, HNRNPM, HNRNPR, HNRNPUL1, HNRNPUL2, HNRNPUL2-BSCL2, HOMEZ, HOTAIRM1, HOXA1, HOXB4, HOXB7, HOXC12, HOXC4, HOXC5, HOXC6,
HOXC9, HP1BP3, HPCAL4, HRAS, HRH1, HS2ST1, HSCB, HSD17B10, HSD17B12, HSD17B14, HSDL2, HSF2, HSP90B1, HSPA13, HSPA14, HSPA1L, HSPA5, HSPA8, HSPB6, HSPD1, HSPE1, HSPE1-MOB4, HSPH1, HTT, HTT-AS,
HYCC1, HYCC2, HYI, HYKK, HYOU1, IARS1, IARS2, IBA57, IBTK, ICAM4, ICAM5, ICE1, ID1, ID2, IDH3A, IDH3G, IDI1, IER5, IER5L, IFFO1, IFI27L1, IFI6, IFT122, IFT140, IFT172,
IFT27, IGBP1, IGFLR1, IK, IKBIP, IL11RA, IL6ST, ILF2, ILF3, IMMP1L, IMMT, IMP3, IMP4, INCENP, ING1, ING2, ING3, INHBE, INIP, INPP5A, INPP5K, INSIG1, INSM2, INTS11, INTS14,
INTS3, INTS4, INTS6, INTS7, INVS, IP6K1, IP6K2, IPO11, IQCB1, IQGAP1, IRF1, IRF2, IRF2BP1, IRS2, IRX5, ISCA1, ISCA2, ISG20L2, ISL2, ISOC2, IST1, ITFG2, ITPKC, ITPR2, ITSN1,
IVNS1ABP, IWS1, IZUMO1, IZUMO4, JARID2, JMJD6, JMJD8, JPT1, JPT2, JUN, JUNB, JUND, JUP, KANK3, KANSL1L, KANSL2, KAT5, KAT6B, KAT7, KAT8, KATNA1, KATNB1, KATNIP, KBTBD3, KCNAB2,
KCNJ2, KCNK1, KCTD2, KCTD7, KCTD9, KDELR2, KDM3A, KDM4A, KDM4B, KDM4D, KDM6A, KGD4, KHSRP, KIAA0232, KIAA0319L, KIAA0586, KIAA0825, KIAA1328, KIAA1586, KIF11, KIF14, KIF18A, KIF18B, KIF1B, KIF20A,
KIF20B, KIF22, KIF23, KIF24, KIF4A, KIFBP, KLC4, KLF10, KLF11, KLF13, KLF15, KLF5, KLF6, KLF7, KLF9, KLHDC10, KLHDC2, KLHL24, KLHL25, KLK11, KMT2E, KMT5A, KMT5B, KMT5C, KNTC1,
KPNA2, KPNA3, KPNA4, KPNA6, KPNB1, KRABD5, KRR1, KYAT3, L2HGDH, L3MBTL2, LACTB2, LAMTOR1, LAMTOR4, LANCL1, LAPTM4A, LAPTM5, LARP7, LARS1, LAS1L, LBR, LCA5, LCLAT1, LCMT1, LCMT2, LDAH,
LDB1, LDHB, LDLR, LEMD3, LENG1, LENG8, LETM2, LETMD1, LGALS1, LGMN, LGR4, LHX2, LIAS, LIN37, LIN52, LINC00240, LINC00265, LINC00471, LINC01554, LINC03040, LINS1, LIPA, LIPT2, LIX1L, LLGL1,
LMAN1, LMAN2, LMAN2L, LMBR1L, LMBRD2, LMLN, LMNA, LMNB1, LMNTD2, LMO4, LMTK2, LNP1, LNX2, LOC100126784, LOC100129518, LOC100129917, LOC100130238, LOC100130331, LOC100130691, LOC100130950, LOC100133315, LOC100288069, LOC100505666, LOC100506023, LOC100506368,
LOC100506804, LOC100507217, LOC100507373, LOC100507462, LOC143666, LOC148413, LOC148709, LOC256880, LOC283194, LOC283335, LOC284023, LOC285074, LOC286059, LOC339807, LOC339874, LOC344967, LOC388553, LOC389247, LOC391322, LOC400548, LOC440600, LOC554206, LOC643441, LOC644656, LOC644961,
LOC645513, LOC646626, LOC653712, LOC729506, LOC730101, LOC90246, LOC93622, LPCAT3, LPCAT4, LPXN, LRCH4, LRFN4, LRIF1, LRIG1, LRIG2, LRP8, LRRC14, LRRC20, LRRC23, LRRC28, LRRC45, LRRC56, LRRC8B, LRRC8D, LRTOMT,
LSM1, LSM14B, LSM3, LSM4, LSM5, LSS, LTAP1, LTBP4, LTN1, LUC7L2, LYPD6, LYPLA1, LYRM7, LYSMD1, LYSMD3, LYSMD4, LYST, LZIC, LZTFL1, M6PR, MACIR, MACO1, MAD2L1BP, MAEA, MAF1,
MAFA, MAGI3, MAGT1, MAML1, MAN1A1, MAN1A2, MAN1B1, MAN1C1, MAN2A1, MAN2B1, MAN2B2, MANBAL, MANF, MAP2K1, MAP2K3, MAP3K11, MAP3K12, MAP3K14, MAP3K3, MAP3K7, MAP3K9, MAP4, MAPDA, MAPK7, MAPK9,
MAPKAPK3, MAPKBP1, MAPRE1, MARCHF2, MARCHF3, MARK2, MARK3, MAST3, MAT2B, MATCAP1, MAVS, MAZ, MBD3, MBD4, MBIP, MBNL2, MBOAT1, MBOAT2, MBTD1, MCCC1, MCCC2, MCL1, MCM10, MCM2, MCM3,
MCM3AP-AS1, MCM4, MCM5, MCM6, MCM7, MCM8, MCTS2, MCU, MDC1, MDH1, MDM2, ME2, MEAK7, MECP2, MECR, MED13, MED13L, MED19, MED21, MED24, MED25, MED29, MED30, MED7, MED8,
MEF2D, MEGF9, MEIS1, MEN1, MEPCE, METAP2, METRN, METTL13, METTL14, METTL15, METTL17, METTL23, METTL25B, METTL27, METTL8, METTL9, MEX3B, MEX3C, MFAP1, MFN1, MFSD11, MFSD12, MGAT2, MIA3, MICAL2,
MICALL2, MICOS10, MICOS10-NBL1, MID1IP1, MID2, MIDN, MIEF2, MIER1, MIGA2, MIIP, MINDY1, MINDY2, MIR10A, MIR1238, MIR1281, MIR1282, MIR1292, MIR130B, MIR181A2HG, MIR1827, MIR1908, MIR191, MIR210, MIR210HG, MIR2110,
MIR22HG, MIR301B, MIR3143, MIR3153, MIR3175, MIR3178, MIR3188, MIR3193, MIR345, MIR3615, MIR3651, MIR3652, MIR3655, MIR378D2, MIR3913-1, MIR3913-2, MIR3917, MIR425, MIR4258, MIR4442, MIR4449, MIR4466, MIR4470, MIR4471, MIR4479,
MIR449C, MIR4514, MIR4683, MIR4687, MIR4726, MIR4754, MIR4781, MIR549A, MIR632, MIR636, MIR638, MIR639, MIR658, MIR933, MIS12, MIS18BP1, MIX23, MKI67, MKKS, MKRN1, MLEC, MLH1, MLLT1, MLST8, MLX,
MLXIP, MLYCD, MMAB, MMD, MMS19, MMUT, MNMIP1, MNT, MNX1, MOB1A, MOB3A, MON1B, MON2, MORC2, MORF4L1, MORF4L2, MORN1, MORN2, MORN4, MOSPD2, MOSPD3, MPC1, MPC2, MPHOSPH8, MPND

Gene set: NFYB_ENCODE
